microRNA set: protein import into peroxisome matrix, docking (GO:0016560)
Species: Homo sapiens
Database: miEAA, GO Annotations indirect mature

microRNAs (90):
hsa-let-7a-5p, hsa-miR-101-3p, hsa-miR-106a-3p, hsa-miR-1237-3p, hsa-miR-1248, hsa-miR-1277-5p, hsa-miR-1299, hsa-miR-1304-3p, hsa-miR-1307-3p, hsa-miR-130a-3p, hsa-miR-130b-3p, hsa-miR-138-1-3p, hsa-miR-139-5p, hsa-miR-144-3p, hsa-miR-15a-5p, hsa-miR-15b-5p, hsa-miR-16-5p, hsa-miR-190a-3p, hsa-miR-195-5p, hsa-miR-196a-5p, hsa-miR-197-3p, hsa-miR-22-3p, hsa-miR-2276-5p, hsa-miR-25-3p, hsa-miR-26b-5p,
hsa-miR-301a-3p, hsa-miR-301b-3p, hsa-miR-3140-5p, hsa-miR-3157-5p, hsa-miR-3183, hsa-miR-3191-5p, hsa-miR-326, hsa-miR-330-3p, hsa-miR-330-5p, hsa-miR-3616-5p, hsa-miR-3666, hsa-miR-3682-5p, hsa-miR-374c-5p, hsa-miR-3925-3p, hsa-miR-3929, hsa-miR-4282, hsa-miR-4284, hsa-miR-4293, hsa-miR-4295, hsa-miR-4452, hsa-miR-4469, hsa-miR-4478, hsa-miR-4485-5p, hsa-miR-454-3p, hsa-miR-4540,
hsa-miR-4638-5p, hsa-miR-4680-3p, hsa-miR-4723-3p, hsa-miR-4772-3p, hsa-miR-4795-5p, hsa-miR-5011-5p, hsa-miR-515-5p, hsa-miR-518c-5p, hsa-miR-519a-3p, hsa-miR-519b-3p, hsa-miR-519c-3p, hsa-miR-519e-5p, hsa-miR-545-3p, hsa-miR-545-5p, hsa-miR-548at-5p, hsa-miR-548az-5p, hsa-miR-548n, hsa-miR-548t-5p, hsa-miR-548v, hsa-miR-554, hsa-miR-573, hsa-miR-590-3p, hsa-miR-6128, hsa-miR-615-3p, hsa-miR-642a-5p,
hsa-miR-655-3p, hsa-miR-6741-3p, hsa-miR-6764-3p, hsa-miR-6769b-3p, hsa-miR-6778-3p, hsa-miR-6817-3p, hsa-miR-6824-3p, hsa-miR-6838-3p, hsa-miR-6868-3p, hsa-miR-6890-3p, hsa-miR-6892-3p, hsa-miR-7106-3p, hsa-miR-7113-3p, hsa-miR-766-3p, hsa-miR-875-3p
